Drusen
Homo sapiens, Harmonizome dataset DisGeNET Gene-Disease Associations

Drusen (singular, 'druse') are tiny yellow or white accumulations of extracellular material (lipofuscin) that build up in Bruch's membrane of the eye. (Human Phenotype Ontology, HP_0011510)

Link: https://www.disgenet.org/browser/0/1/0/C1260959
Set type: disease
Association: gene-disease associations curated from genetic association studies
Measurement: genetic association by data aggregation from genome-wide association and other genetic association studies

Genes (54):
PTGS2, ANG, CRYBB2, GABPA, EFEMP1, CD59, APP, SOD1, CD5L, CFB, HTRA1, GUCY2D, APOB, CRYAB, ALB, CFHR2, XYLT2, RPE65, GUCA1A, OXA1L, CFHR1, LIPC, RPE, PRPH2, CTNNA1,
TIMP3, KERA, AOPEP, IMPG1, CRP, XYLT1, C5, FHL1, CXCL11, HERPUD1, COL8A1, NFE2L2, CFHR3, ARMS2, CFH, CFI, RGR, FBLN5, VTN, ACAD10, ABCC6, KMT2A, PLXNA2, CLU, APOE,
VEGFA, IFT172, ABCA1, AMD1
